GO term: glycerol dehydrogenase (NADP+) activity
Species: Rattus norvegicus
Database: Gene Ontology annotations
Description: Catalysis of the reaction: glycerol + NADP+ = D-glyceraldehyde + NADPH.
Identifier: GO:0047956
Parent terms: is a oxidoreductase activity, acting on the CH-OH group of donors, NAD or NADP as acceptor
Aspect: molecular function
Evidence codes: EXP inferred from experiment; IEA electronic annotation; ISO sequence orthology; ISS sequence or structural similarity

Genes annotated directly (2):
- Akr1a1 (aldo-keto reductase family 1 member A1): enables, EXP PMID:22820017; IEA; ISO
- Akr1b1 (aldo-keto reductase family 1 member B1): enables, ISS; IEA; ISO
